Term: duodenal ulcer
Species: Homo sapiens
Database: DISEASES (Jensen lab), experiments channel; confidence from 1 to 5
Description: A PEPTIC ULCER located in the DUODENUM.
Identifier: DOID:1724
Synonyms: Curling's ulcer; Curling's ulcers; Curling ulcer; duodenal ulcers; stress ulcer
Parent terms: is a peptic ulcer disease

Genes annotated directly: confidence 1, TIGA (109):
ACSF3, ARF5, ATP10D, BMP2, C11orf42, C20orf204, CA11, CAVIN3, CBFA2T3, CCKBR, CFAP65, CNGA4, CNPPD1, CORIN, CRELD2, CRYBA2, CTSZ, DBP, EIF1, FEV, FGF21, FHIP1B, FLT3, FSCN3, FUT1,
FUT2, GALNS, GAST, GCC1, GGT1-2, GNA14, GNAQ, GNAS, GUCD1, H1-3, H1-4, H1-6, H2AC6, H2AC7, H2AC8, H2BC4, H2BC5, H2BC6, H2BC7, H2BC8, H2BC9, H3C4, H3C6, H3C7, H4C3,
H4C4, H4C5, H4C6, H4C7, HAP1, HFE, HLA-A, IHH, IL17REL, IZUMO1, JUP, KRT16, KRT17, KRTCAP2, LKAAEAR1, LRRC75B, MAMSTR, MECOM, MLC1, MOV10L1, MRGPRD, MRGPRF, MYT1, NELFCD, NHEJ1,
NOL11, NPBWR2, NTN5, OR52B2, OR52W1, P3H4, PABPN1L, PAX4, PIM3, PITPNC1, PLCL2, PLD1, PRPF6, RASIP1, RETREG2, RGS19, RPL18, SACK1E, SAMD10, SLC23A3, SND1, SNRPD3, SOX18, SPACA4, SPHK2,
SULT2B1, SURF4, TCEA2, TMEM212, TPCN2, TRAPPC2L, TTLL8, UPB1, ZFAND2B

Genes annotated directly: confidence 2, TIGA (21):
ARC, CARD6, GBGT1, JRK, LY6K, LYNX1, LYPD2, MED22, OBP2B, PRKAA1, PSCA, PTGER4, RPL37, RPL7A, SLURP1, SLURP2, SURF1, SURF2, SURF6, THEM6, TTC33
